MERTK (MER proto-oncogene, tyrosine kinase)
Homo sapiens, KEA3, STRING library

Content: functional partners from STRING

Associated proteins (1176):
A1BG-AS1 ABCA1 ABCA4 ABCA7 ABCG1 ABI1 ABI2 ABI3 ABL1 ACER2 ACOXL ACTB ACTG1 ADAM17 ADAM9 ADAMTS14 ADAMTS17 ADAP2 ADCK2 ADGRB1 ADGRE1 ADM2 ADORA2A ADORA3 AFDN
AGER AGRN AIF1 AIPL1 AKT1 ALB ALDH1L1 ALG1 ALG11 ALG1L1P ALG1L2 ALG2 AMH ANAPC1 ANKHD1 ANKRD17 ANKRD44 ANPEP ANXA1 ANXA2 ANXA5 APC APC2 APCS APOA1
APOE APP APPL1 AR ARF1 ARF3 ARF4 ARF5 ARF6 ARG1 ARG2 ARL1 ARL10 ARL11 ARL13B ARL14 ARL15 ARL16 ARL17A ARL17B ARL3 ARL4A ARL4C ARL4D ARL5A
ARL5B ARL5C ARL6 ARL8A ARL8B ARL9 ARR3 ARRB2 ASB2 ATAD2B ATG5 ATG7 ATP11C ATP5MK ATXN2 ATXN2L AXIN1 AXIN2 AZI2 AZIN1 BACE1 BACH2 BATF3 BCAR1 BCKDHA
BCL2L11 BDNF BEST1 BEST2 BEST3 BEST4 BIRC6 BMP10 BMP15 BMP2 BMP3 BMP4 BMP5 BMP6 BMP7 BMP8A BMP8B BPTF BUB1 BUB1B-PAK6 C1GALT1C1 C1QA C1QB C1QC C1QTNF5
C2 C3 C3AR1 C4A C5AR1 CA4 CABP4 CALR CAMK2G CAPN3 CASK CASKIN2 CASP1 CASP3 CBL CBLB CBLC CCL17 CCL2 CCL3 CCL4 CCL5 CCL7 CCR1 CCR2
CCR5 CCR7 CD14 CD163 CD19 CD1C CD200R1 CD207 CD209 CD24 CD274 CD300LF CD34 CD3E CD4 CD40 CD44 CD46 CD47 CD5L CD68 CD80 CD81 CD86 CD93
CDC34 CDC42 CDH1 CDH2 CDH23 CDHR1 CDKN2A CEBPA CEP290 CERKL CERS1 CFAP418 CFB CFH CFL1 CFL2 CHI3L1 CHKA CHKB CHLSN CHM CHML CHST10 CIB2 CIB3
CISH CLDN19 CLEC10A CLEC12A CLEC1A CLEC5A CLEC7A CLEC9A CLIC1 CLIC2 CLIC3 CLIC4 CLIC5 CLIC6 CLIP4 CLK3 CLRN1 CNGA1 CNGA3 CNGB1 CNGB3 CNNM4 CNTF COL1A1 COLEC12
CORO1A CPEB4 CPLANE2 CRB1 CRK CRKL CRX CSF1 CSF1R CSF2 CSF3R CSNK2B CSRNP1 CTBP2 CTLA4 CTNNB1 CTSD CUTC CX3CL1 CX3CR1 CXCL1 CXCL10 CXCL12 CXCL16 CXCL8
CXCL9 CXCR4 CYBB CYTIP DAB2 DDX41 DERL1 DERL2 DERL3 DGKA DHDDS DIRAS1 DIRAS2 DIRAS3 DLG4 DLG5 DMC1 DNAJC27 DNASE2 DNTT DOCK1 DOK1 DOK2 DOK3 DOK4
DOK5 DOK6 DOK7 DPM1 DPP4 DSTN DUSP1 DUSP5 DVL1 DVL2 DVL3 DYRK1B EFNA1 EFNA2 EFNA3 EFNA4 EFNA5 EFNB1 EFNB2 EFNB3 EGF EGFL7 EGFLAM EGFR ELMO1
ELMO2 EPS15 EPS15L1 ERAS ERBB2 ERBB3 ERBB4 ERLEC1 ESR1 ETNK1 ETNK2 ETNPPL ETV6 EYS EZR FAM161A FAM174C FAU FBLN7 FBXO11 FCGR1A FCGR1BP FCGR2A FCGR2B FCRL2
FDXR FGF2 FKBP10 FKBP11 FKBP14 FKBP15 FKBP1A FKBP1B FKBP1C FKBP2 FKBP3 FKBP4 FKBP5 FKBP6 FKBP7 FKBP8 FKBP9 FLT3 FLT3LG FMN1 FMNL1 FN1 FOS FOXB1 FOXI3
FOXO4 FOXP3 FPR1 FPR2 FRAT1 FRAT2 FRMPD2 FRS2 FRS3 FSCN2 FSHR GAK GAPDH GAS6 GATA6 GDA GDF1 GDF10 GDF11 GDF15 GDF2 GDF3 GDF5 GDF6 GDF7
GDF9 GDNF GEM GFAP GLUL GNAT1 GNAT2 GNAT3 GNB1 GOPC GPC2 GPC4 GPC5 GPC6 GPN2 GPR26 GPR34 GPR37L1 GRAP GRAP2 GRAPL GRB2 GRID2IP GRIP1 GRIP2
GRK1 GRK2 GRK3 GRK7 GTF2A1 GTF2A1L GUCA1A GUCA1B GUCY2D GULP1 GYS1 GYS2 H3-3A H3-3B H3-7 HACE1 HAMP HAVCR1 HAVCR2 HELZ2 HGS HMG20B HMGB1 HMOX1 HRAS
HSP90AA1 HSP90AB1 HSP90B1 HSPBP1 HSPG2 HUNK ICAM1 IDH3B IFITM3 IFNAR1 IFNG IFT122 IGDCC3 IGF1 IGF2 IGFBP2 IGFBPL1 IGHV3-11 IGHV3-15 IGHV3-43D IGHV4-38-2 IGLL5 IGSF21 IKBKG IL10
IL13 IL16 IL17A IL18 IL1B IL34 IL4 IL6 ILKAP IMPDH1 IMPG2 INHA INHBA INHBB INHBC INHBE INPP5B INPP5D INPP5E INPP5J INPP5K INPPL1 INS INS-IGF2 IQCB1
IRF3 IRF4 IRF5 IRF7 IRF8 IRS1 IRS2 IRS4 ITGA5 ITGA9 ITGAE ITGAL ITGAM ITGAV ITGAX ITGB3 ITGB5 ITGB7 ITPKB ITPKC ITSN1 ITSN2 JAG1 JARID2 JMJD6
JUN KCNJ13 KCNK12 KCNK13 KCNK15 KCNK3 KCNK9 KDM6A KDM6B KDR KIAA1614 KIF13B KIF16B KIF2A KIF2C KIT KLF17 KLF4 KLHL7 KRAS KRCC1 KRT18 LAMA3 LAMP2 LCA5
LDLR LDLRAD3 LEFTY1 LEFTY2 LGALS3 LGR4 LGR5 LGR6 LHCGR LHX9 LIMS4 LIN28A LNX1 LNX2 LONRF2 LOX LRAT LRGUK LRIT1 LRIT3 LRP1 LRRC2 LRRC69 LRRK1 LRRK2
LUC7L3 LY75 LYVE1 MAFB MAGI3 MAP2K1 MAP2K2 MAP2K5 MAP3K15 MAP3K5 MAP3K6 MAPK1 MAPK11 MAPK12 MAPK13 MAPK14 MAPK15 MAPK3 MAPK4 MAPK6 MAPK7 MARCHF11 MARCO MBL2 MEGF10
MELK MFGE8 MIB1 MIB2 MITD1 MITF MMP12 MMP9 MOXD1 MPDZ MPP1 MRAP MRAS MRC1 MRPL16 MSH2 MSR1 MST1R MSTN MT-ND4 MTOR MYC MYD88 MYH3 MYH9
MYL2 MYO7A MYO9A MYSM1 NANOG NANP NCAN NCK2 NES NF1 NFKB1 NFKBIA NFKBIZ NGF NHERF1 NHERF2 NHERF4 NIFK NIM1K NKRF NLN NLRP3 NME8 NMNAT1 NODAL
NOMO2 NOS2 NOTCH1 NPC1 NPHP1 NPHP3 NR1H2 NR1H3 NR2E3 NR3C1 NR4A1 NRAS NRL NTF3 NTF4 NUCLEOLIN NUMB NUMBL NXNL1 OCRL OLFML3 OLR1 OPN4 OPTC OS9
OTX2 P2RY12 P2RY13 P2RY6 PAAF1 PAG1 PAK1 PAK2 PAK3 PAK4 PAK5 PARD3 PARD3B PARD6A PARD6B PARD6G PASK PATJ PAX6 PCARE PCDH15 PCMTD2 PCSK5 PCSK6 PDE6A
PDE6B PDE6G PDGFRA PDGFRB PDK4 PDLIM1 PDP1 PDP2 PDPK1 PDZD11 PDZD2 PDZD7 PDZK1 PEAR1 PECAM1 PHB1 PHLPP2 PI3 PIDD1 PIGA PIK3CA PIK3R2 PIM1 PIM2 PIM3
PITPNC1 PJVK PKLR PKM PLCB1 PLCB2 PLCB3 PLCB4 PLCD1 PLCD3 PLCD4 PLCE1 PLCG1 PLCG2 PLCH1 PLCH2 PLCL1 PLCL2 PLCZ1 PLD1 PLD2 PLEKHF1 PLIN2 PLSCR5 PLXNA1
PMEL PNPLA3 POTEF POU5F1 PP2D1 PPARG PPEF1 PPEF2 PPM1A PPM1B PPM1D PPM1E PPM1F PPM1G PPM1K PPM1L PPM1N PPP1CA PPP1CB PPP1CC PPP1R14B PPP2CA PPP2CB PPP2R5A PPP2R5B
PPP2R5C PPP2R5D PPP2R5E PPP3CA PPP3CB PPP3CC PPP4C PPP5C PPP5D1P PPP6C PPT1 PPTC7 PRCD PRKAA1 PRKAA2 PRKDC PROM1 PROS1 PRPF3 PRPF31 PRPF6 PRPF8 PRPH2 PSMD1 PSME4
PTCRA PTEN PTGS2 PTK2 PTPN1 PTPN11 PTPN12 PTPN13 PTPN14 PTPN18 PTPN2 PTPN20 PTPN21 PTPN22 PTPN23 PTPN3 PTPN4 PTPN5 PTPN6 PTPN7 PTPN9 PTPRA PTPRB PTPRC PTPRD
PTPRE PTPRF PTPRG PTPRH PTPRJ PTPRK PTPRM PTPRN PTPRN2 PTPRO PTPRQ PTPRR PTPRS PTPRT PTPRU PTPRZ1 PTX3 RAB11A RAB11B RAB12 RAB14 RAB25 RAB2A RAB2B RAB39A
RAB39B RAB41 RAB42 RAB4A RAB4B RAB6A RAB6B RAB6C RAB7A RAB7B RABGEF1 RABL2A RABL2B RAC1 RAC2 RAC3 RAD51 RAD51B RAD51C RAD51D RADIL RAI14 RALA RALB RAP1A
RAP1B RAP2A RAP2B RAP2C RASD1 RASD2 RASGRP1 RASGRP3 RASL10A RASL10B RASL11A RASL11B RASL12 RBP3 RCBTB2 RCVRN RD3 RDH10 RDH12 RDH5 REM1 REM2 RERG RERGL RESP18
RETNLB RGR RGS1 RGS10 RGS11 RGS12 RGS13 RGS14 RGS16 RGS17 RGS18 RGS19 RGS2 RGS20 RGS21 RGS3 RGS4 RGS5 RGS6 RGS7 RGS8 RGS9 RHBDF1 RHBDL3 RHEB
RHEBL1 RHO RHOA RHOB RHOBTB1 RHOBTB2 RHOBTB3 RHOC RHOD RHOF RHOG RHOH RHOJ RHOQ RHOT1 RHOT2 RHOU RHOV RIT1 RIT2 RLBP1 RND1 RND2 RND3 RNF7
ROM1 RP1L1 RP9 RPE65 RPGR RPGRIP1 RPGRIP1L RPL10 RPL10L RPL15 RPL27 RPL30 RPS6KB1 RRAD RRAS RRAS2 RRH RS1 RUFY1 RXFP1 RXFP2 RYK SAG SALL1 SAMD5
SAMSN1 SARM1 SASH1 SASH3 SCARB1 SCARF1 SCARF2 SEC23A SEC23B SECISBP2L SELL SEMA4A SEMA4C SERPINF1 SFN SFT2D1 SFT2D2 SGK1 SGK3 SH2D1A SH2D1B SH3PXD2B SHANK1 SHANK2 SHBG
SHC1 SHC2 SHC3 SHC4 SIGLEC1 SIL1 SIRPA SKI SKP1 SLC11A1 SLC11A2 SLC27A6 SLC34A2 SLC44A1 SMAD3 SMAGP SMAP2 SMG1 SNRNP200 SOCS1 SOCS2 SOCS3 SOX2 SOX4 SP8
SPARC SPARCL1 SPATA7 SPI1 SPIC SPP1 SPRED1 SPRY1 ST6GALNAC2 STAB1 STAB2 STAT1 STAT2 STAT3 STAT4 STAT5A STAT5B STAT6 STK11 STK40 STON1 STON2 STXBP5L SYNJ1 SYNJ2
SYNJ2BP TAB1 TAF7 TAF7L TAMALIN TANC1 TBCK TBKBP1 TEK TFEB TGFB1 TGFB2 TGFB3 TGM2 THBD THBS1 THBS2 TIMD4 TIMP3 TJP1 TLR1 TLR10 TLR2 TLR3 TLR4
TLR5 TLR6 TLR7 TLR8 TLR9 TMEM119 TMEM147 TMEM215 TMEM40 TMEM63A TMEM63B TMEM87B TMPRSS11E TMT1A TNF TNFRSF1A TNK1 TNK2 TNS1 TNS2 TNS4 TOPORS TP53 TP53RK TPPP2
TRA2A TRAF1 TRAF6 TRAF7 TRAP1 TREM2 TRIB1 TRIB2 TRIB3 TRIM23 TRPM1 TRPM3 TSNAXIP1 TSSK1B TSSK2 TSSK3 TSSK4 TSSK6 TTC8 TUB TUBB4A TULP1 TULP2 TULP3 TWIST1
TYR TYRO3 TYROBP UACA UAP1 UAP1L1 UBE2A UBE2B UBE2C UBE2D1 UBE2D2 UBE2D3 UBE2D4 UBE2E1 UBE2E2 UBE2E3 UBE2G1 UBE2G2 UBE2I UBE2J1 UBE2K UBE2L3 UBE2L6 UBE2N UBE2O
UBE2R2 UBE2S UBE2T UBE2U UBE2W UBE2Z UGP2 UNC79 USH1C USH1G USH2A USP32 VASP VAV1 VAV2 VAV3 VCAM1 VEGFA VILL VPREB1 VPS35 VSIG4 VSX2 VTN WAS
WASL WDR35 WDR64 WEE1 WHRN XCR1 XKR8 XRCC3 YWHAB YWHAE YWHAG YWHAH YWHAQ YWHAZ ZBTB46 ZC3H4 ZC3H6 ZC3H8 ZEB1 ZEB2 ZFYVE1 ZFYVE19 ZNF513 ZNF622 ZNF652
ZSCAN26
